# PGAP2

Organism: Homo sapiens
Source: miEAA, NPInter precursor

microRNAs (2):
hsa-mir-98 hsa-mir-196a-2
